Cratogeomys castanops: curated Gene Ontology annotations
Source: UniProt-GOA
Evidence codes: ISS sequence or structural similarity

cytochrome-c oxidase activity (molecular function, GO:0004129)
- MT-CO2 (Cytochrome c oxidase subunit 2): enables, ISS; contributes to, ISS

mitochondrial inner membrane (cellular component, GO:0005743)
- MT-CO2: located in, ISS
- MT-CYB (Cytochrome b): located in, ISS

respiratory chain complex IV (cellular component, GO:0045277)
- MT-CO2: part of, ISS
